Organism: Drosophila melanogaster
Source: FlyEnrichr library GO Cellular Component 2018
Set type: genes annotated to a Gene Ontology cellular component

Genes (36):
Polr3C, Polr1D, Tbp, Polr2A, Polr3E, Polr2E, Polr3K, Polr1F, Polr2L, PolA2, Polr2F, Polr3A, Polr2J, Polr2C, Coq2, Polr2I, Polr3G, Prim1, Polr2H, Polr2B, Polr3F, PolA1, Polr3B, Polr3D, Prim2,
Polr2D, Polr1E, uri, Polr2K, Polr1B, Polr1A, Polr3I, Polr1H, Polr2G, Fcp1, Polr1C

Gene list: nuclear DNA-directed RNA polymerase complex (GO:0055029)
